Organism: Homo sapiens
Source: Enrichr library Rare Diseases GeneRIF ARCHS4 Predictions
Set type: genes associated with a disease
Resource: https://www.ncbi.nlm.nih.gov/gene/about-generif

Genes (200):
ACLY, ACTN4, AHCY, ALYREF, ANLN, AP1M2, ARHGAP11A, ASPM, ATAD2, ATAD3A, AURKB, BAIAP2L1, BCAR1, BIRC5, BUB1, BUB1B, C16orf89, CAD, CALR, CANX, CAV2, CCNB2, CCNF, CCT3, CCT5,
CCT6A, CCT7, CDC20, CDC6, CDCA2, CDCA5, CDCA8, CDH1, CEP55, CKAP5, CLTC, CLUH, COL9A3, CSE1L, CTD-2182N23.1, CTNNA1, CTNNAL1, DAG1, DDX54, DEPDC1, DIAPH3, DNAAF5, DSG2, E2F1, ECT2,
EIF3B, EIF4G1, EIF5A, EPHA2, ESPL1, ETF1, FANCI, FKBP4, FLNB, FOXE1, FOXM1, G3BP1, GANAB, GCN1, GIPC1, GNPNAT1, H2AX, HASPIN, HDGF, HDLBP, HEATR1, HJURP, HNRNPAB, HNRNPF, HNRNPL,
HSPA9, HSPD1, ICMT, INCENP, INPP5J, IPO4, IPO5, IPO7, IQGAP3, IRAK1, ITGA3, IYD, JPT2, KHSRP, KIF11, KIF14, KIF20A, KIF23, KIF2C, KIF4A, KIFC1, KPNB1, KRT18, KRT7, LARP1,
LMNB1, LMNB2, LRRC59, LSR, MCM2, MCM4, MELK, MLEC, MTHFD1, MYBBP1A, MYBL2, MYO1C, MYOF, NACC1, NCAPD2, NCAPG, NCAPG2, NCAPH, NDC1, NHSL3, NME2, NOC2L, NR2F6, NSUN2, NUP205,
PA2G4, PAICS, PAX8, PDIA4, PES1, PHB1, PKM, PKMYT1, PLK1, PPIA, PPM1G, PPP1R14B, PRC1, PRKDC, PRPF19, PRPF8, PSMD2, PTBP1, PTPN11, RACGAP1, RAD23B, RANGAP1, RCC1, RCC2, RFWD3,
RRM1, RRM2, S100A13, S100A16, SACK1D, SACK1H, SAPCD2, SDC4, SENP3, SERBP1, SF3B3, SHC1, SHCBP1, SKA3, SLC1A5, SLC25A10, SLC26A4, SLC26A7, SLC27A4, SLC39A7, SLC4A2, SLC7A1, SMC4, SPAG5, SSRP1,
STIP1, SYNCRIP, TARS1, TG, TK1, TMPO, TNFRSF12A, TOP2A, TPO, TPX2, TRIM28, TRIP13, TRIP6, TROAP, TSHR, TSR1, TUBB4B, U2AF2, UBE2S, VANGL1, VARS1, WDR5, WWC2, XPO1, XPOT

Gene set: Thyroid cancer Hurthle cell
